METHYLTESTOSTERONE
Homo sapiens, DGIdb

Targets (5):
- AR (androgen receptor): agonist; ChEMBL, DTC, GuideToPharmacology, TdgClinicalTrial
- ESR1 (estrogen receptor 1): DTC
- NOS1 (nitric oxide synthase 1): NCI
- NR3C1 (nuclear receptor subfamily 3 group C member 1): DTC
- RORC (RAR related orphan receptor C): DTC
